GO term: positive regulation of long-term neuronal synaptic plasticity
Species: Bos taurus
Database: Gene Ontology annotations
Description: A process that increases long-term neuronal synaptic plasticity, the ability of neuronal synapses to change long-term as circumstances require. Long-term neuronal synaptic plasticity generally involves increase or decrease in actual synapse numbers.
Identifier: GO:0048170
Synonyms: up regulation of long-term neuronal synaptic plasticity; up-regulation of long-term neuronal synaptic plasticity; upregulation of long-term neuronal synaptic plasticity
Parent terms: is a regulation of long-term neuronal synaptic plasticity; is a positive regulation of neurogenesis
Aspect: biological process
Evidence codes: IBA biological aspect of ancestor

Genes annotated directly (2):
- FXR1 (FMR1 autosomal homolog 1): involved in, IBA
- FXR2 (FMR1 autosomal homolog 2): involved in, IBA
